Organism: Homo sapiens
Source: Enrichr library TargetScan microRNA 2017
Set type: predicted targets of a microRNA
Resource: http://www.targetscan.org/

Genes (1664):
A1CF, AADACL4, AAK1, ABCA13, ABCB4, ABCB5, ABCB8, ABCC1, ABCC2, ABCG4, ABHD3, ABHD5, ABHD6, ABI1, ABT1, ACKR4, ACOX1, ACOX3, ACP1, ACP3, ACSS1, ACVR2B, ACVRL1, ADAM17, ADAMTS15,
ADAMTS5, ADAMTS7, ADAMTSL3, ADGRE2, ADGRL3, ADIPOQ, ADM5, ADPRH, AFF2, AGAP1, AGAP2, AGK, AGO4, AGPAT4, AGPAT5, AHCTF1, AIRIM, AJUBA, AKAP11, AKAP19, AKAP5, AKAP6, AKIRIN1, AKR1B1, AKR1C3,
AKT2, AKT3, ALCAM, ALDH1A3, ALDH4A1, ALG10B, ALG3, ALKBH5, ALOX15B, AMIGO2, ANGEL1, ANGPT2, ANKFY1, ANKH, ANKIB1, ANKRD11, ANKRD23, ANKRD29, ANKRD36B, ANKRD40, ANO6, ANP32B, ANTXR1, AP3M2, AP3S2,
AP4E1, AP5Z1, APAF1, APBB2, APH1A, APLP2, AQP6, AQP7, AREL1, ARFGEF2, ARG2, ARHGAP19, ARHGAP24, ARHGAP42, ARHGEF17, ARHGEF19, ARHGEF38, ARHGEF9, ARID4A, ARIH2, ARL3, ARL4A, ARL5A, ARPC5L, ARPIN-AP3S2,
ARRB1, ARRDC5, ARSF, AS3MT, ASAP3, ASB16, ASCC2, ASCL1, ASIC1, ASPH, ASTN1, ATF7, ATG7, ATMIN, ATP11AUN, ATP1A2, ATP2A2, ATP2B1, ATP5PB, ATP7A, ATP7B, ATP8B1, ATP8B4, ATRNL1, ATRX,
ATXN2, ATXN7L1, ATXN7L3B, AXIN1, B4GALT3, B4GALT5, BACH1, BACH2, BAZ2B, BCKDHA, BCKDHB, BCL11B, BCL2L15, BCL2L2, BCL2L2-PABPN1, BCL3, BCL9L, BCORL1, BEX4, BHLHE41, BHMT, BHMT2, BMF, BMP8A, BMP8B,
BOD1L1, BORCS6, BORCS8, BRWD1, BRWD3, BTBD3, BTBD7, BTG1, BTNL9, C10orf105, C11orf87, C17orf58, C18orf63, C1orf115, C1orf162, C1orf21, C1QTNF7, C2CD2, C4orf46, C5orf22, C5orf24, C5orf63, C6orf89, C7, C8orf34,
CAAP1, CACFD1, CACNA1C, CACNA1E, CACNB4, CACNG3, CACNG8, CADM2, CADPS2, CALB2, CALCOCO2, CALHM1, CALML4, CALU, CAP1, CAPN11, CAPN2, CAPZA2, CARD8, CASC3, CASP10, CASP14, CASP3, CASS4, CASZ1,
CBL, CBLB, CBX5, CC2D1B, CC2D2B, CCDC112, CCDC126, CCDC13, CCDC138, CCDC85A, CCDC88A, CCL13, CCL16, CCL5, CCN4, CCNB1, CCNT2, CCNYL1, CCPG1, CD226, CD34, CD36, CD40LG, CD44, CD5,
CD59, CD86, CDC14A, CDC25C, CDC37, CDC6, CDCA8, CDCP2, CDH1, CDH23, CDHR1, CDIN1, CDIPT, CDK1, CDK16, CDK19, CDK6, CDKN2AIP, CDKN2B, CDON, CDRT15P3, CEACAM1, CELF3, CELF5, CEMIP,
CENATAC, CEP128, CEP135, CEP15, CEP350, CEP63, CERK, CFAP300, CFTR, CHD6, CHIC1, CHML, CHMP1A, CHMP4A, CHMP5, CHRFAM7A, CHRNA1, CHRNA7, CHST14, CHST15, CHUK, CILP, CIMAP3, CLASP1, CLCF1,
CLCN6, CLDN1, CLDN12, CLDN18, CLEC14A, CLEC4E, CLEC5A, CLHC1, CLIC5, CLMN, CLN8, CLVS1, CMKLR1, CMPK2, CNBP, CNKSR3, CNOT8, CNP, CNPY1, CNTN2, CNTNAP2, COA1, COL23A1, COL4A2, COL5A1,
COLEC10, COPS2, CORIN, CORO2B, COX15, COX19, CPXCR1, CR1, CRACD, CREBBP, CREBL2, CREM, CRIPTO, CRISPLD2, CRKL, CRTAP, CRY2, CRYM, CSRNP3, CSRP2, CSTB, CTF1, CTSL, CTSV, CTXN2,
CUL3, CUL4B, CUX1, CX3CL1, CX3CR1, CXCL11, CXCL9, CYCS, CYFIP2, CYGB, CYP1A1, CYP20A1, CYP27B1, CYP27C1, CYP2S1, CYP2U1, CYP4A11, CYP4F11, CYRIA, DAAM2, DBT, DCAF1, DCAF10, DCAF16, DCAF4,
DCAF4L2, DCAF7, DCLK3, DCP1A, DCSTAMP, DCTN5, DCUN1D2, DCUN1D4, DCUN1D5, DDA1, DDHD1, DDX19A, DDX50, DDX52, DEFB125, DENND1A, DENND3, DENND5B, DENND6A, DESI1, DESI2, DGKB, DGKG, DHDDS, DHODH,
DHRS4, DHRS4L1, DHRS4L2, DHTKD1, DICER1, DIO2, DIPK2B, DISC1, DKK3, DLG3, DLGAP2, DLL4, DMD, DMXL1, DNAJB1, DNAJB5, DNAJC18, DNAJC25, DNAJC27, DNAJC3, DNAJC30, DNAJC5B, DNAL1, DNALI1, DNASE2,
DNHD1, DNM1, DNM2, DNM3, DNMT1, DNMT3B, DOK3, DOK6, DPH6, DPP3, DPPA4, DPY19L3, DPY19L4, DPYD, DPYSL2, DSCR4, DST, DSTN, DTD1, DTNBP1, DUOX2, DUS4L, DUSP16, DUSP19, DUSP23,
DYDC2, DYNAP, DYNC1LI2, DZIP1, E2F6, E2F7, EARS2, EDA2R, EDEM3, EDN1, EEF2K, EFCAB13, EFCAB5, EFNB2, EFTUD2, EHD4, EHMT1, EI24, EIF2B2, EIF4E3, EIF4EBP2, EIF4G2, EIF5A2, ELF3, ELMOD2,
ELOA, ELOC, ELOVL2, ELP3, ENAM, ENPP4, ENTPD1, EOGT, EPB41L4A, EPG5, EPHA8, EPOR, EPX, ERBB4, ERC1, ERCC4, ERCC6, EREG, ERI1, ERI3, ERICH3, ESRP1, ESYT2, EVI2A, EXOC5,
EXOG, F11R, F2RL3, FAIM2, FAM107A, FAM111B, FAM114A2, FAM124A, FAM13B, FAM169A, FAM171B, FAM199X, FAM216B, FAM219B, FAM229B, FAM76A, FAN1, FANCF, FASTKD2, FAT3, FAXC, FBXO32, FBXO41, FBXW11, FCGR2B,
FCRL5, FGD6, FGF1, FGF2, FIGN, FIGNL2, FJX1, FKBP5, FLI1, FLT3, FLT3LG, FMN1, FMNL3, FMO2, FMR1, FNBP1L, FOXF2, FOXK2, FOXL2, FOXP1, FOXP2, FOXR2, FPGT, FRA10AC1, FRMD4A,
FRMPD4, FRS2, FUCA1, FZD3, FZD4, FZD7, G0S2, G3BP2, GAB2, GAB3, GABRA3, GABRA4, GABRB1, GAD1, GAGE1, GALNT12, GALNT13, GALNT15, GALNT2, GALNT4, GAPT, GAREM2, GAS7, GBP4, GCFC2,
GCM1, GCNT1, GCOM1, GDAP2, GDF6, GDNF, GDPD1, GFAP, GFI1B, GGCX, GGPS1, GHRHR, GID8, GIMAP1, GIMAP6, GIN1, GINS1, GIT2, GJA1, GJA3, GK5, GLI3, GLIPR1, GLUL, GM2A,
GMPR2, GNAL, GNAT1, GNG4, GNL3L, GNRHR, GOLGA6A, GOLGA6B, GOLGA6C, GOLGA6D, GOLGA7B, GOLM2, GORASP1, GP5, GPATCH3, GPC4, GPC6, GPCPD1, GPD1, GPD2, GPM6A, GPM6B, GPR173, GPR26, GPR55,
GPR68, GPRIN1, GPX3, GPX8, GRB10, GREB1, GRIK2, GRIP1, GRIP2, GRM5, GRTP1, GSDMD, GSPT1, GTF2H5, GTSF1, GXYLT1, GZMK, H2AZ2, H3-3B, H6PD, HAAO, HAUS3, HAVCR2, HBEGF, HBS1L,
HCAR2, HCAR3, HCN1, HCN3, HDAC2, HDAC7, HECTD2, HECTD3, HECW2, HELZ, HEMGN, HERC3, HHLA2, HIC2, HIP1R, HLA-E, HLCS, HLF, HMGA2, HNF1A, HNF4G, HNRNPDL, HOMER2, HOOK3, HOXA11,
HR, HRH4, HSD11B1L, HSPA4L, HSPA5, HSPB7, HTR1D, HTR2C, HTR3B, HYAL2, HYCC2, ICOS, ID4, IDH3A, IER2, IFI44L, IFNAR2, IFNLR1, IFRD1, IGDCC3, IGF1, IGF1R, IGSF11, IGSF5, IKZF2,
IKZF4, IL10RB, IL16, IL18BP, IL18RAP, IL1RAP, IL23A, IL23R, IL40, IL6R, IL7R, ING5, INHBB, INHBE, INMT, INSIG1, INSR, IPO5, IQCE, IQSEC3, IRAK3, IREB2, IRX6, ISM1, ITCH,
ITGAD, JAK1, JAML, JCAD, JPH1, JTB, KANK4, KANSL1L, KATNAL1, KBTBD13, KCMF1, KCNA1, KCNA5, KCNC1, KCND1, KCNE3, KCNH4, KCNIP4, KCNJ1, KCNJ10, KCNJ12, KCNK10, KCNK2, KCNK3, KCNQ3,
KCTD6, KDM2A, KIAA1143, KIAA1328, KIF13A, KIF5A, KIF5B, KIF5C, KIR2DS2, KIR2DS4, KIRREL3, KIT, KLB, KLF11, KLF17, KLHDC10, KLHL14, KLHL18, KLHL27, KLHL31, KLHL40, KLHL9, KLRG1, KMT2A, KNDC1,
KNG1, KPLCE, KPNA1, KPNA3, KPNA4, KPNA6, KRT16, KRT36, KRT73, KRT80, KRTAP4-2, KRTAP4-4, KRTAP6-3, KSR2, KY, L3MBTL1, L3MBTL2, LARGE1, LCLAT1, LDLRAD4, LGALSL, LGI2, LGSN, LHFPL3, LIN28B,
LIN7C, LINC01588, LINC02897, LINC02902, LINC03124, LINGO1, LINGO2, LINGO4, LIPH, LMO1, LONRF2, LPCAT2, LPGAT1, LPP, LRATD2, LRBA, LRIG1, LRP8, LRPAP1, LRRC10, LRRC14, LRRC15, LRRC58, LRRC7, LRRC8C,
LRRC8D, LTBP1, LUZP4, LY6S-AS1, LY9, LYPD6, LYRM2, LYRM7, LYSMD1, LYVE1, LZTS3, M1AP, MACF1, MAFG, MAGOHB, MAN1A2, MANEA, MAP3K1, MAP3K13, MAP3K2, MAP3K21, MAP4K4, MAP4K5, MAP6D1, MAP7D3,
MAPK10, MAPK3, MAPK4, MASP1, MAST3, MATCAP1, MAVS, MBNL1, MBNL3, MBP, MC2R, MCC, MCCC2, MCEMP1, MCFD2, MCM4, MCTP2, MCTS1, MCU, MCUR1, MDFIC, MDM2, MDM4, MEAF6, MECP2,
MED13, MED31, MED9, MEGF9, MET, METTL4, METTL8, MEX3A, MFAP3, MFAP3L, MGRN1, MIB1, MID1, MID2, MIEF1, MINDY2, MIPOL1, MIS18A, MKX, MLLT6, MLX, MME, MMGT1, MMS19, MMS22L,
MMUT, MN1, MNT, MOB1B, MOBP, MON1B, MON2, MOSPD2, MPC2, MPZ, MR1, MRAP2, MRPL17, MRPL19, MRPL42, MRPS18B, MRPS18C, MRTFB, MS4A1, MSANTD3-TMEFF1, MSANTD4, MSL3, MSRB3, MTAP, MTARC1,
MTCH1, MTDH, MTM1, MTMR2, MTO1, MTRF1L, MTUS1, MUC15, MUC20, MYL1, MYLK4, MYO10, MYO1H, MYO3B, MYO5A, MYO5C, MYO7A, MYOCD, MYSM1, N4BP1, N4BP3, NAA15, NAALADL2, NAGS, NANOS1,
NAP1L1, NCEH1, NCMAP, NCOA3, NCOA5, NCOA7, NDUFA10, NENF, NEO1, NETO1, NFAM1, NFAT5, NFATC3, NFATC4, NFIA, NFRKB, NGEF, NHEJ1, NHLRC1, NHLRC2, NHLRC3, NIBAN1, NIPAL3, NKRF, NKX3-2,
NLGN4X, NLN, NLRX1, NME9, NMUR1, NOL9, NPLOC4, NPR1, NR1D2, NRARP, NRAS, NRIP3, NSD1, NSL1, NSUN5, NUDT8, NUMBL, NYX, OAF, OCLN, ODR4, OGDHL, OGG1, OGN, OLFM3,
OLFM4, OLR1, ONECUT1, ONECUT2, OPALIN, OPCML, OPHN1, OPN1MW, OPTN, OR5B12, OSBPL8, OTUD6B, OXTR, PABPN1, PAFAH1B2, PAG1, PAK6, PALM2AKAP2, PANK1, PANK3, PAPOLG, PAQR5, PARM1, PARP1, PARVA,
PASD1, PATE3, PATJ, PAX4, PCDH11X, PCDH17, PCGF3, PCGF5, PCLO, PCSK1, PCSK6, PCTP, PDE10A, PDE12, PDE1C, PDE2A, PDE4C, PDE5A, PDGFRA, PDHA1, PDIA6, PDK1, PDK3, PDLIM3, PDPK1,
PDXDC1, PDZD7, PEAK1, PEAR1, PECAM1, PERP, PEX11B, PEX5, PFKFB4, PGAP2, PGAP3, PGPEP1, PHACTR2, PHAF1, PHF12, PHLDA2, PHOX2A, PIANP, PIP4K2A, PIP4K2B, PIPOX, PIRT, PITPNM3, PKD1L2, PLA2G2D,
PLA2G4E, PLAGL2, PLCB4, PLEC, PLEKHA5, PLEKHB1, PLEKHG2, PLS1, PLXNA2, PM20D2, PMEPA1, PML, PNMA2, PNMA3, PNMA8A, PNP, POC1B-GALNT4, POC5, PODNL1, POFUT3, POFUT4, POLDIP3, POLI, POLR2M, POLR3G,
POMT2, POU2AF3, POU3F2, PPARA, PPARGC1B, PPFIBP1, PPM1A, PPP1R12B, PPP1R13L, PPP1R15B, PPP1R1B, PPP2R5C, PPP4R1, PPT1, PRC1, PRDM1, PRDM14, PRDM2, PREB, PRELID1, PRICKLE2, PRKAA1, PRKAB2, PRKACB, PRKAG2,
PRKCA, PRKCB, PRKN, PRKX, PROP1, PROS1, PRPF40A, PRR11, PRR27, PRRC1, PRRC2B, PRSS23, PRTG, PRUNE1, PSMC2, PSME3, PTBP3, PTCD3, PTGFR, PTGIR, PTGR3, PTGS2, PTHLH, PTK2, PTPN14,
PTPN7, PTPN9, PTPRE, PTPRT, PTPRZ1, PURB, PXT1, QPRT, RAB11FIP1, RAB11FIP4, RAB27B, RAB30, RAB39B, RAB3B, RAB3IP, RAB6A, RAB9B, RABL3, RAD18, RAD51B, RAI14, RALGAPA2, RANBP10, RAP1GDS1, RAPGEF2,
RAPGEF5, RAPH1, RARB, RASAL2, RASGRP4, RASSF4, RAVER2, RBM12, RBM12B, RBM14, RBM15B, RBM23, RBM33, RBM46, RBM8A, RBMS2, RBMS3, RD3, RELT, REPS2, RERE, RET, REXO1L1P, RGCC, RGS16,
RGS6, RHOBTB3, RHOF, RHOJ, RIBC1, RIC8B, RIMBP2, RIMOC1, RIMS3, RIMS4, RINL, RIOK2, RIT1, RLIG1, RMDN2, RMP64, RNASE13, RNASE7, RND2, RNF112, RNF138, RNF180, RNF217, RNF41, RNF6,
RNMT, ROBO2, ROCK2, ROR1, RORC, RPF1, RPL7, RPP14, RPRD1A, RPS6KB1, RSAD1, RSPO4, RUFY3, RXFP2, S100A11P1, S100A7A, S1PR3, SAMD12, SART1, SBSPON, SCARB1, SCD5, SCGB3A2, SCN2A, SCN3A,
SCN3B, SCN4B, SCRN1, SCRT1, SCRT2, SDCBP2, SDE2, SEC14L3, SEC14L5, SEC16B, SEC22B, SEC24A, SEMA3A, SEMA3F, SEMA4A, SEMA4D, SERBP1, SERF2, SERPINA1, SERPINB7, SESTD1, SF3A3, SFMBT1, SFXN3, SGPP1,
SH2D4B, SH3BP2, SH3GLB1, SH3PXD2A, SH3PXD2B, SHFL, SHISA6, SHLD2, SHPK, SHROOM4, SIM2, SIN3A, SIRT2, SIRT5, SIT1, SIX3, SLC10A1, SLC12A8, SLC14A1, SLC15A5, SLC16A1, SLC18B1, SLC19A2, SLC20A1, SLC24A2,
SLC25A23, SLC25A36, SLC25A45, SLC25A53, SLC26A2, SLC29A4, SLC2A11, SLC30A2, SLC30A5, SLC31A1, SLC34A1, SLC35B4, SLC35E2A, SLC35E2B, SLC37A2, SLC38A2, SLC41A1, SLC46A1, SLC47A1, SLC5A1, SLC5A5, SLC5A6, SLC66A1LP, SLC6A14, SLC6A16,
SLC6A4, SLC7A14, SLC9A8, SLC9B1, SLC9B2, SLCO4C1, SLFN13, SLITRK3, SMAD4, SMAD9, SMAP1, SMARCA5, SMC1A, SMCO3, SMG6, SMPD3, SNAPC3, SNRNP48, SNTB2, SNX22, SNX29, SNX6, SOCS3, SOCS4, SOX6,
SP1, SP100, SPACA9, SPAG1, SPAG9, SPATA18, SPATA2, SPATA6L, SPIRE1, SPN, SPOCK1, SPOCK2, SPR, SPRED1, SPRR2A, SPRR2B, SPRR2D, SPRY3, SPRY4, SPRYD4, SPTB, SPTLC3, SPTSSB, SREBF2, SRPK2,
SRRM4, SRSF1, SRSF9, SSMEM1, ST13, ST3GAL2, ST8SIA1, STAG3L2, STAG3L3, STAM2, STAMBP, STK10, STK16, STK26, STK4, STON1, STPG1, STRBP, STRN, STX17, STX18, SUCLG2, SUDS3, SURF4, SV2B,
SVOPL, SYNC, SYNCRIP, SYNE1, SYNGAP1, SYNJ2BP, SYS1, SYT11, SYT12, SYT14, SYT2, SYTL5, TACC1, TACR1, TADA2B, TAF11, TAFA1, TANC2, TANGO6, TAOK1, TARS3, TBC1D12, TBC1D13, TBC1D15, TBC1D30,
TBC1D4, TBC1D8, TBCEL, TBP, TBX4, TCAIM, TCF21, TCF23, TCF4, TCF7L2, TDRKH, TEAD1, TEAD2, TENM1, TENT5D, TESMIN, TET2, TEX2, TEX261, TEX35, TFDP2, TFPI2, TGFBR1, THAP11, THAP2,
THAP5, THAP8, THBD, THOC2, THSD4, THSD7A, TIGAR, TIGIT, TIMM17B, TIMP3, TIPRL, TK2, TKFC, TLCD2, TLCD4, TM9SF4, TMBIM6, TMC7, TMCC3, TMCO1, TMED10, TMED5, TMED7, TMEFF1, TMEM107,
TMEM129, TMEM132E-DT, TMEM164, TMEM165, TMEM169, TMEM170B, TMEM201, TMEM217, TMEM254, TMEM268, TMEM33, TMEM35B, TMEM38A, TMEM47, TMEM65, TMEM70, TMEM72, TMEM92, TMF1, TMIE, TMLHE, TMPRSS11F, TMPRSS2, TMT1A, TNFSF10,
TNFSF8, TNKS, TNNC2, TNRC6B, TOMM20, TOP1, TOR1AIP2, TPCN2, TPD52, TPM3, TPPP, TPRG1L, TRAPPC10, TRDMT1, TREM1, TRIM13, TRIM14, TRIM2, TRIM27, TRIM39, TRIM4, TRIM40, TRIM45, TRIM59, TRIP10,
TRIQK, TRMT5, TRPA1, TRPC7, TRPM7, TRUB1, TSC1, TSPAN12, TSPAN14, TSPYL4, TSTD2, TTBK2, TTC19, TTC3, TTC31, TTC39A, TUBD1, TUBGCP5, TUT4, TUT7, TVP23A, TXLNG, TXNDC17, TYW3, TYW5,
U2SURP, UBASH3B, UBE2E3, UBE2G2, UBE2Q1, UBE2QL1, UBL3, UBN2, UBR2, UFL1, UGGT1, UHMK1, UNC13B, UNC13C, UNC13D, UNC5D, UPP1, USH2A, USP12, USP13, USP24, USP3, USP30, USP31, USP37,
USP42, USP44, USP45, USP46, USP54, USP8, UTP15, UTP25, UTP4, UVRAG, VANGL1, VAPA, VCPIP1, VGLL3, VGLL4, VPS26B, VRTN, VSTM4, WASL, WDHD1, WDR20, WDR55, WFDC13, WFDC5, WIPF1,
WIPF2, WNT2B, WSB2, WSCD2, WWC3, XK, XPNPEP3, XPO7, XPR1, XRCC6, XYLB, XYLT1, YARS1, YBX1, YES1, YWHAG, ZBED2, ZBTB24, ZBTB26, ZBTB35, ZBTB38, ZBTB40, ZBTB46, ZBTB8B, ZBTB9,
ZC3H11A, ZC3HAV1, ZCCHC2, ZCCHC3, ZCCHC8, ZCCHC9, ZDHHC11, ZDHHC7, ZFAND3, ZFAND5, ZFP3, ZIK1, ZIM3, ZKSCAN5, ZKSCAN8, ZMAT2, ZMAT3, ZMPSTE24, ZNF10, ZNF106, ZNF134, ZNF148, ZNF174, ZNF185, ZNF208,
ZNF211, ZNF235, ZNF236, ZNF251, ZNF275, ZNF329, ZNF331, ZNF33A, ZNF362, ZNF365, ZNF445, ZNF470, ZNF473, ZNF507, ZNF516, ZNF518B, ZNF519, ZNF527, ZNF555, ZNF563, ZNF579, ZNF582, ZNF585A, ZNF587, ZNF606,
ZNF618, ZNF652, ZNF678, ZNF737, ZNF776, ZNF792, ZNRF3, ZRANB2, ZSCAN22, ZSCAN32, ZSWIM1, ZXDB, ZYG11A, ZYG11B

Gene list: hsa-miR-379
